Organism: Candida albicans SC5314
Source: Gene Ontology annotations
Aspect: biological process
Evidence codes: IBA biological aspect of ancestor

Genes annotated directly (1):
- CAALFM_C501300CA (mRNA-binding phosphate metabolism regulator): involved in, IBA

Further genes annotated to more specific terms (17):
- CAALFM_C404870CA (uncharacterized protein)
- DCP2 (decapping enzyme complex catalytic subunit)
- CDC39 (CCR4-NOT core subunit)
- CAALFM_CR08930CA (uncharacterized protein)
- CAALFM_C102850WA (uncharacterized protein)
- CCR4 (CCR4-NOT core exoribonuclease subunit)
- PAN3 (Pan3p)
- PUF3 (mRNA-binding protein)
- NOT5 (CCR4-NOT core subunit)
- CAALFM_C103370WA (polyadenylate-binding protein)
- CAALFM_C109070WA (poly(A)-specific ribonuclease)
- CAALFM_C701190WA
- CAALFM_C703840WA (CCR4-NOT core subunit)
- POP2 (CCR4-NOT core DEDD family RNase subunit)
- NOT3 (CCR4-NOT core subunit)
- CAALFM_C105420WA (uncharacterized protein)
- CAALFM_C100330CA (CCR4-NOT core subunit)

GO term: mRNA destabilization
Any process that decreases the stability of an mRNA molecule, making it more vulnerable to degradative processes. Messenger RNA is the intermediate molecule between DNA and protein. It includes UTR and coding sequences. It does not contain introns.
Identifier: GO:0061157
Parent terms: is a negative regulation of gene expression; is a regulation of mRNA stability; is a RNA destabilization; is a positive regulation of mRNA catabolic process
Child terms with annotated genes: nuclear-transcribed mRNA catabolic process, deadenylation-dependent decay (17)
